Organism: Homo sapiens
Source: DSigDB
Evidence: Therapeutic Target Database

Inhibitor (5):
GRIN2B, GRIK1, GRIN1, GRIA1, GRIN2A

Compound: YM 90K
